HB40 binding targets (part 2 of 3)
Arabidopsis thaliana, Plant Cistrome DAP-seq (O'Malley et al. 2016)

Family: HB
Product: homeobox protein 40
GEO sample: GSM1925330
Assay: DAP-seq on native, methylated leaf genomic DNA
Peaks: 26424
Target rule: peak summit from 1,000 bp upstream to 200 bp downstream of the gene start

Genes with a peak near their start, continued:
TET3, AT5G61590, IPK1, AT3G10510, AT1G62981, HB-2, CESA1, RCA, AT5G12220, AT1G04560, GGT4, ALMT12, AT5G58200, AT3G49350, AT2G36815, CER9, AT2G19610, VSR1, iqd2, AT3G04470, PAPP2C, AT5G55440, AT1G16800, AT5G07580, SCE1,
AT1G07990, AT1G05520, AT3G14595, AT4G02715, CPR5, ATSIK, SCRL27, AT1G16858, AT1G65850, SCPL45, AT2G47340, AT1G77500, AT2G38500, AT3G47550, AT5G43030, AT5G06730, AT5G56960, CLV3, PDLP1, XTH4, AT1G62490, CYCP4;3, AT3G13120, PUX4, AT2G03370,
AT3G27680, AT1G17200, AT2G22370, WAT1, XBAT31, LACS1, AT4G35410, AT3G46600, AT1G08590, AT1G67270, LCR7, AT3G06480, AT5G64790, AT1G04000, AT4G01335, AT2G04860, AGL99, AT2G27320, IAA6, NAP12, WRKY23, AT5G51260, AT5G25420, AT5G15700, AT3G59730,
IRE1-1, AT1G22010, AT3G10470, AT4G27595, AT3G17550, MIR773a, AIR3, AT5G20870, AT1G70880, AT4G25620, AT5G39960, HB17, AT3G28610, ARLA1D, NIA2, LGO, AT5G01250, VIM3, AT4G32924, AT1G43330, AT2G03010, MIR166g, THO7, AT5G55856, AT5G18362,
IAA14, AT4G34415, GulLO4, ACS11, AT4G17210, AT2G42300, AT5G63260, CNGC6, PSK5, GAE5, AT4G40085, AT3G27390, CYS2, PRF1, MYB30, AT5G02080, AT1G23000, AT3G44070, AT2G30850, AT4G25170, AT1G69485, RABG3d, AT1G70990, AT4G08530, AT1G04780,
RLP42, AT2G43490, AT1G11340, AT3G55420, LACS2, NET4B, MLO3, AT5G58595, AT2G15580, ATG18H, SLAH1, AT1G68600, ACT1, CYP86A7, AT2G07215, CDC2, AAP2, AT1G61900, AT1G70200, AT2G06040, NPH3, AT3G45245, AT1G77700, AT4G16900, NF-YC10,
AT5G41401, LEA3, AT5G39010, AT2G02730, sks16, AGP2, AT2G32630, AT5G14105, AT1G35610, NSP2, AT5G43530, AT2G15029, AT5G62900, AT5G16720, AT5G07940, AT1G23500, AT5G20580, AT1G01880, ZFP4, GLDP1, AMT1;4, EDA11, AT4G15980, RABA1d, ATAF2,
UPL7, AT3G24730, FRS12, AT1G79520, AT2G30270, HB52, AT2G03380, AT2G01640, EMS1, AT5G67490, AT5G18310, AT2G23985, AT2G46940, UTR6, AT4G09450, AT1G66110, AT5G15815, ZCF37, DPE1, CDF3, CDC25, COBL6, MYB50, ZIGA4, AT3G05860,
CYP86A1, AT4G18260, TPX1, AT1G08032, AT1G52615, AT2G17680, AT4G38900, AT3G52030, AT5G61240, AT4G16070, AT5G22430, PRA1.B2, AT2G28810, AT5G19257, AT1G51580, AT5G35540, AT2G20597, BLH11, AT1G80470, KICP-02, AT1G79970, FAAH, CBSX6, AT1G79660, AT5G42910,
AT1G66790, PRORP1, SAG29, AT5G65660, Phox4, AT3G47342, AAO2, AT3G50160, GAPB, AT1G65240, AT1G24388, AT4G36700, AT4G11610, AT1G32190, AT2G22340, UGT71C5, AT4G21640, AT3G57460, SLD1, MIR157a, LAX1, HB-3, FBA8, AT4G00780, PDIL1-1,
EDD1, AT4G13230, ASG1, AT4G36945, AT4G16150, MRH1, AT3G59110, AT2G16960, AT4G15053, AT1G15930, AT1G55805, RL5, AT4G27654, AT5G14510, QSOX2, AT5G53380, DEAR3, AT1G78070, LECRKA4.2, SNRK2.7, AT2G36026, AT5G56850, AT3G01190, AT1G07520, AT3G53910,
AT5G14940, AT2G05530, RR1, AT2G33200, AT1G14940, BTS, AT1G73740, AT2G27930, AT4G01170, AT3G14540, VIP5, AT1G49730, BT4, AT1G77992, AT3G29140, AT5G41380, CER4, AT3G06990, AT3G59320, AT3G59340, AT4G31130, AT3G14260, AT5G15120, MIR169m, AT4G36105,
DPB2, AT5G56520, AT1G21950, AT1G52820, AT3G17020, AT2G39520, AT1G66920, AT1G66440, AT4G05150, TPC1, AT3G28940, AT1G10350, AT5G38200, AT1G67390, AT3G44090, VFB2, AAP6, NFU1, AT2G33845, AT1G09176, MEE27, AT4G22610, AT4G06676, CLE6, NERD,
AT5G25170, NST1, AT5G19875, AT4G20820, COPT1, SK 11, CXE17, AT1G33870, AT3G15110, AT5G44830, AT2G36440, CYP735A1, MYB66, ML5, AT1G13607, AT3G14360, RIP3, AT2G20950, OFP15, AT5G63240, AT1G51645, WES1, LCR12, AT3G61790, AtPOT1b,
AT5G24010, AT1G62020, SKIP2, AT3G15358, AT4G09760, SCRL4, AT5G45280, GA2OX8, AT5G24820, AT5G24500, AT4G15700, AT5G24810, AT1G60783, AT1G50590, AT2G44600, FMA, AT2G24550, NOV, AT5G55508, AT5G59450, AT1G13610, AT2G03130, AT4G02410, AT5G41120, FLA9,
AT2G28960, AT5G57760, AT5G56060, AT4G36268, AT3G15690, LSM2, AT5G33370, UBC25, AT2G44220, CID9, CYP96A2, AT1G29960, AT4G02740, AT5G05300, AT2G03780, RECQL2, ADAP, AT5G18420, AT5G48385, bZIP44, AT4G25692, AT3G20610, SIP4, AT1G47410, KAPP,
AT5G04480, AT1G07440, AT4G22830, CYP708A3, AT2G33170, GUS3, PEPR1, AT2G43670, AT3G13040, AT2G46320, BBX21, CYP705A4, MBD12, AT3G05280, AT3G16850, PAN, AT4G21215, AT4G37480, AT4G02620, AT1G64370, ATL4, AT1G24062, AT3G17265, XTH32, AT3G16940,
AT4G10695, AT4G33150, TPR12, AT2G30460, AT1G23910, IMD2, MNP, AT2G44210, AT3G44190, AT2G35470, AT2G45180, AT5G49280, GH9B6, AT1G43980, MIR397a, ABI1, AT1G08170, AT1G04720, AT3G42148, BGAL1, KCR2, AT3G17070, AT1G31310, AT3G60730, RPN13,
AT1G64590, CYP96A1, AT1G28750, UGT73B3, AT5G04250, AT1G33055, AT1G26190, AT4G31630, AT5G07870, AT1G16020, AT5G62627, NAC052, AT3G14560, STP14, AT5G11680, TTN7, AT4G19450, AT5G47970, AT1G66045, AT5G49140, AT1G73510, AT3G24040, AT1G68380, AT4G11355, AT1G58602,
AT5G55530, AT5G55580, AT1G09812, LSM6A, AT1G52810, AT1G47670, LSH9, CAT6, GLP9, HB-7, AT1G49960, AT5G47540, UGT71C3, MGT2, AT1G04171, AT1G03610, RBL4, IMPA-5, PIP1A, AT1G55590, TBL39, VPS46.1, AT5G64430, AT3G01300, FDH,
AT1G68230, AT2G45730, AT5G07675, CPK29, AT4G16430, AT1G52855, AT5G26160, AT4G27810, AT5G61610, AT2G15260, HTA13, AT1G48530, QUA1, AT2G23450, AT4G12432, AT1G53635, AGL98, AT3G46080, AT2G31090, KLCR2, UNE12, AT1G68862, AT1G59970, PPOX, HOT5,
AT2G15320, ERD7, AT5G50830, PAL1, AT5G17390, GAS41, CLE21, DCF, AT3G01740, AT4G29930, NUDX27, AT5G48730, AT3G11773, AT2G10975, AT1G70110, EMB3147, VAMP726, AT4G35270, AT1G68570, MIR418, AT1G14260, AT1G11020, AT3G06840, EDA5, AT3G15890,
AT2G40360, ABCB7, AT1G72240, AT2G47500, AT4G00910, ANL2, LAC7, AT3G50230, AT1G48670, AT5G67550, AT5G66550, ASY1, AT1G53640, MYB63, AT4G29960, AT1G42980, AT3G12440, PLP1, AT2G30820, AT4G26288, HA7, AT3G08030, HSP101, AT3G04010, SUC1,
CRA1, AT1G27880, AT5G06700, WRKY64, AT4G14746, PRSL1, AT5G57650, AT5G14460, CYP84A4, AT1G21660, AT3G50120, AT4G09560, AT3G53080, PRA1.F1, AT5G54630, AT5G59680, CDC20.2, AT3G44140, AT1G47680, LSM6B, AT5G58784, CLE27, AT4G14930, AT3G17155, AT1G10120,
AT1G35250, AT5G02435, ATR2, AT5G43211, AT5G40590, AT4G22485, AT3G62110, ATSPO11-1, LHCA2, AT2G34080, AT3G22600, AT4G01890, FBS1, AT5G49334, AT3G18773, AT3G43660, AT1G12530, TTA1, HAB1, MSR1, AT4G09440, AT5G64250, SLY2, AT2G30550, JAL22,
GLIP5, CAM6, AT3G16060, AT2G36170, OSB3, AT4G35130, AT5G63145, AT1G07100, GLTP2, AT5G48420, AT1G78840, TLP10, NFU3, AT2G22070, AT4G01260, AT3G22620, AT5G37380, AT1G76980, ZFHD1, NTRA, AT4G36640, AT1G45163, SUMO5, AT3G23840, AT2G22790,
SGT1B, BEN1, AT5G57340, MIR393b, AT3G42560, AT3G29800, IPT4, AT5G47180, AT1G63840, AT1G32090, AT5G26810, AT3G47560, AT5G61412, AT1G13390, AT3G25210, AT1G51540, AT4G02030, AT5G05450, COPT6, AT1G70640, AT1G54890, AT5G67540, ENT6, AT2G39865, SWP,
CIPK9, NAC077, CBF2, AT5G62560, AT4G30230, GSTU23, sks15, AQI, AT1G19330, GA2OX6, FUS6, AT1G77746, AT5G18550, AT5G40810, AT5G57785, AT1G51130, AT1G51340, AT5G64380, CAD9, AT1G52905, CLE14, RHD1, AT3G45440, PRORP3, TTN5,
AT1G34320, AT5G45290, AAE12, XIB, AT1G67785, AT2G03913, TTL1, SDR4, AT1G29240, AT5G07571, LOS1, RK2, CRT3, AT5G08315, AT3G46410, AT1G78480, UCC1, AT2G32110, NRAMP6, AT5G16890, AT3G54925, D27, AT3G30390, AT4G14990, AT1G29000,
NUC, GONST4, MPC, AT1G47900, GH9B10, AT2G42930, RFO1, AT1G35490, CAX4, AT2G13150, CLE18, GulLO1, NUDT21, BAS1, AT1G31040, AT1G42430, AT5G56460, AT4G13600, AT4G35985, AT3G45660, PME3, AT2G26470, AP19, ORTHL, AT4G35080,
APT1, AT3G53870, AT1G67780, TOR, AT1G29740, CPD, PCR1, AT3G23310, IGMT1, AT3G54780, ATML1, AT4G17612, CYP71B4, AT4G39720, AT4G34360, AGP4, AT1G31530, AT1G22930, AT3G29410, AT3G56900, AT4G18975, IAA15, AT5G22190, HAM1, AT1G51850,
ATPD, AT4G09060, PIP2;4, AT1G36390, AT4G32380, AT3G07460, CM3, MSL10, GSTF9, AT2G10921, ERF6, AT5G05820, AT4G00200, AT5G55350, AT1G12015, MT2A, TBL16, AMT1;3, AT5G49990, AT4G17765, AT4G13040, AT1G06330, ACD11, AT5G35926, AT1G31940,
ALD1, RAD51C, AT1G79150, AT1G29090, AT3G01202, AT5G18710, UMAMIT32, AT1G49310, AT5G02070, AT4G16060, HDT4, AT1G35183, ACR12, ACT3, AT3G11150, ROPGAP3, YLS9, AT1G30280, AT5G06480, AT2G10020, ADF4, SERAT2;1, NIC1, TOE3, AT5G64780,
AT4G17718, AT2G38010, NHX8, GASA4, J3, AT1G22790, PIP2A, AT2G30620, AT3G06130, CYP98A3, AT5G36000, KCS9, AT5G51520, GLP8, AT4G29270, AT2G47550, RH39, AHL22, AT3G56600, MYB3, SCR, ECH2, ATOBGM, AT1G54460, AT5G08440,
WRKY69, AGL33, BZIP9, AT4G16630, AT3G23690, E12A11, AT1G76050, WOX11, AT5G22791, BAM2, AT1G21000, AT1G65900, KEA2, ALDH2B7, AT1G03400, AT3G18952, RTFL15, AT1G02670, IMD1, AT3G10900, AT1G61640, MTHFR2, AT3G60560, AT1G20823, AT4G26210,
AT2G01710, BDG1, AT3G13560, AT5G15670, MAC3B, GATA19, AT2G37610, LRL1, AT3G53490, AT1G75870, AT1G77650, mtLPD2, PYL11, AT4G26350, AT2G03250, AT5G25920, AT5G44910, AT4G13968, NDB3, AT3G17060, AT5G50361, ABCB4, AT1G24110, CRK25, AT5G42500,
AT1G33970, GLYI4, AT4G34910, GLYR1, PSBQA, EXPA9, CAX2, EXT12, KCS8, AT2G20613, sks7, AT1G68200, RIC3, AT4G21580, BLH5, AT2G24700, CYP710A1, AT5G38960, AT2G31100, AT4G16470, CIPK26, UBC23, AT3G44170, AT5G57830, AT3G28690,
AT3G17350, AT4G22860, TBL38, AT1G05291, AT1G76720, AT2G03931, AT3G51290, AT2G29370, GLR2, AT4G13780, AT2G44925, CMT2, PIRL5, AT1G72350, NCED2, AT5G53592, AT3G44280, AT4G06688, PDLP7, AT4G28690, AT2G34610, ATATH8, AT1G01990, USPL1, AT1G80450,
PEP, BCA3, BGLU22, AT1G36622, TCL1, AT1G48090, AT1G54775, AT4G10895, TRM26, AT3G25610, AT1G05370, APRR8, AT1G58150, AT1G31410, AT1G64920, AT3G49320, AT3G48600, AT5G58400, bHLH115, AT1G15410, AT1G70680, AT5G04120, MAP70-5, AT1G51830, NHX2,
AT1G07580, AT4G03728, AT4G01130, AT3G05110, AT1G59725, AT1G65483, WRKY17, CML11, AT5G39365, AT5G10350, WAVH1, AT5G43230, HTA2, MYB37, AT5G05600, RS2Z32, GT18, AT5G64690, DA1, AT2G14690, AT2G45990, AT1G08270, AT4G35660, AT2G23110, AT1G23170,
AT1G26710, AT1G19110, MAP1C, AT3G55573, AT4G14820, AT5G22180, SYTA, AT3G13062, AT3G63460, SPS2F, emb2394, RR23, AT2G16575, AT4G01140, AT5G19390, AT5G62340, AT3G23370, AT2G26240, AT2G02600, PIPK10, AGO10, AT4G16380, AT5G37470, AT1G62863, AT2G22890,
AT5G16110, mtACP3, AT4G34419, AT3G23850, AT1G72420, AT5G24000, AT1G55030, MPK16, AT5G25010, AT3G01690, AT5G45480, XCT, AT3G28685, AT1G64235, AT5G10210, ENT7, AT5G43670, AT2G24030, AT3G59350, AT4G17920, LUP1, AT5G02430, AT5G37540, CYCA3;3, TPST,
AT1G05700, AT1G68620, AT3G51135, PP2A-1, CRCK2, AT5G08505, PUP5, UMAMIT26, AT5G10750, NOL, BEE2, AT5G40630, HAB2, AT4G18690, AT3G56891, DNMT2, BOP2, AT5G02360, AT2G34320, ARV1, AT5G23700, AT1G77580, AT5G53100, AT1G09360, SBT4.13,
AT2G44380, RALFL34, AT4G39970, AT1G53290, PAT1, AT1G59865, TPPI, RTFL4, AT2G32870, YUC3, AT5G18500, RBP1, EMB1687, ACS5, cwINV4, ADF5, AT3G57062, AT4G10220, PPR40, AT5G67220, AT5G09225, ANN6, AT5G11325, AT3G22072, MIR168b,
AT5G43870, PGSIP8, AT5G10625, AT5G40080, AT3G07510, RBOHA, IBS1, AT5G02640, SDG4, AT2G16210, AT3G01750, MIR173, AT2G22530, AT5G15260, NRT2.3, AUD1, AT2G48030, HCF208, AT4G16200, LTPG1, PHS1, AT2G35430, AT1G36980, AT1G71691, BSK2,
AT1G53420, NPR1, BGLU18, PSBO1, AT5G61880, AT2G29150, AT5G26250, HSFC1, RTFL14, PAB1, AT5G63270, AT4G03040, UMAMIT10, AT1G19530, AT3G61500, SERK1, AT1G80170, CYP72C1, AT4G24015, TET13, AT4G19112, CYP706A4, NEK2, AT5G23550, AT5G62960,
LOX5, AT2G40081, AT3G46770, TOC75-IV, MIR391, AT2G17150, RAN1, AT5G47550, AT2G44280, AT5G13140, AT1G63600, AT1G21630, UGT71D1, AT5G19230, AT5G04080, CYP72A9, AT1G79870, LHT2, NTF2B, LOL1, AT2G22795, AT1G52320, AT1G07885, AT1G61150, ftsh7,
CYP71A18, AT4G24140, AT3G16670, AT4G11950, ARPN, AT4G18375, LPP3, MIR399a, AT5G59470, AT4G16930, AT5G47060, AT2G05510, AT1G62530, AT5G16740, AT1G02080, AT2G41000, AT1G16950, AT2G45590, AT1G77960, AT4G08345, AT5G56040, AT1G68810, AT5G46070, DL1E, ESR1,
SWEET12, AT5G42760, AT1G67910, AT2G21640, AT1G48800, AT5G37790, AT1G26530, AT3G16840, AT3G22421, AT3G53600, AT2G41475, AT2G39360, AT3G62550, BOP1, LCR40, AT1G69570, TCP20, CYCD5;1, AT1G78810, AT5G20885, BR6OX1, PTM, AT1G65490, PME44, AT1G55270,
TPS7, AT5G24650, COL4, HCF106, AT1G10190, EXL7, TET9, AT5G06770, AT5G01365, SPIK, AT5G16340, AT1G67325, AT5G09463, AT5G50335, AT1G63870, SYP132, BGLU28, AT2G24240, AT3G08490, AT3G61826, AT1G62422, BASL, ARABIDILLO-1, AT5G02370, FRA1,
AT2G30720, AT5G41390, CPSF100, HAT1, ACI1, AT1G76670, ATSK12, AT1G32290, AT1G77670, HWI1, GRX480, AT2G41890, AS2, MYB4, AT2G39130, ATSPS4F, ADF1, AT3G47080, LON4, RHA1, AT2G05786, CCD7, AT4G15720, AT1G14210, AT4G20000,
AT3G17850, AT3G23633, AT5G44360, CYP94B2, AT2G31218, NF-YA3, AT5G53990, AT2G37840, AT1G51250, POP2, REP, AT3G08530, AT3G24690, AT5G25820, AT1G57600, AT5G10960, BIN4, AT5G12060, MYB89, DELTA-TIP, APL1, MEE14, AT1G28780, GRF2, AT2G27420,
RGLG2, AT2G14710, AT5G48370, AT4G05553, AT5G38060, AT3G03230, AT5G38895, MIR156f, WNK1, AT5G35995, AT5G15400, AT2G03505, AT1G56610, AT5G01090, PGPS2, TIM44-2, AT1G14560, AL7, AT1G48540, AT3G08650, AT2G16385, AT3G18050, AT5G41612, AT5G14410, AT2G43620,
AT2G30710, FSD2, GSTU19, AT2G01080, AT3G14205, AT1G76620, GSTU25, AT4G13690, SUVR4, AGG3, IDD12, CBF1, AT4G08876, AT5G59770, AT3G56060, AT1G16840, AST56, AT5G08760, AT2G43730, GAUT15, BAP1, HR3, TXND9, AT2G28680, TUB9,
CLA1, CKL6, FHA2, SAC8, AT2G05410, ATTPPA, AT5G43740, A/N-InvC, CYP94B1, AT2G17830, AT2G41160, AT1G68180, AT4G05250, RHA2A, AT4G30250, WIT2, AT1G67330, AT1G52470, AT5G11010, AT1G16489, AT1G71866, TTG1, MYB94, AT1G68420, NDPK1,
AT3G23255, AT2G03640, GIF3, CNGC17, AT5G48480, AT1G34046, PDLP8, AT1G72210, VAG2, AT5G05598, GH9B18, IDH1, GLTP1, AT1G34050, MAC5C, DAG1, AT2G36650, SUE4, AT4G10970, AT1G75530, AT3G26390, AT1G09935, AT3G51171, AT1G77530, AT1G63055,
AT5G54480, SDH4, TI2, AT5G40900, AT4G27660, AT1G20920, MEE60, AT2G46662, AT1G58070, CLE7, ABCC8, OFP12, AT3G02290, BGLU32, TGG3, AT3G23650, AT4G19460, ECT9, DIS1, KAS III, PnsL4, AT1G68907, AT4G06599, LIL3:2, AT4G11030,
AT5G63370, AT4G31875, AT2G11852, AT3G50780, MC6, ATMDAR2, AT1G76280, BGLU31, ELF4-L4, AT5G45670, CLE12, HK5, AT1G02770, AT1G05380, AT5G14720, AGL95, AT5G51845, AT2G30480, XTH14, AT3G56390, AT2G14060, AT3G56230, BOR4, P5CS1, OPT4,
AT1G10110, RBE, AT3G50140, RD21B, AT1G53200, AT5G11930, AT3G59170, HO2, AT2G01480, PRXR1, AT2G18490, ENODL12, Rap2.6L, MIOX4, AT59, AT1G32700, HINT4, AT5G66440, SNX1, AT1G30200, AT3G04390, AT2G21465, DREB2B, AT2G24060, AT1G52990,
AT5G67130, COR47, AT2G34350, NRT1.6, AT1G09330, NRPB8B, MYB21, AT3G26950, AT1G30350, AT5G49000, AT4G31470, AT3G03940, AT4G34600, AT2G04675, CYP71B5, AT1G72200, AT2G18980, AT4G01735, AT2G31940, AT1G69550, AT4G09100, AT1G17400, AT5G65207, RALFL15, AT3G27610,
AT3G32980, AT5G03550, AT3G22540, AT1G71235, APL2, AT4G03113, AT1G61667, AT5G43040, AT5G48490, AT3G50290, DGK3, AT3G54070, AT4G33830, AT1G32910, WRKY18, AT5G19090, GRXS17, HSFA3, PEX6, SLK2, AT1G51970, AT1G73325, AT3G23940, AT4G29250, TOM20-2,
AT1G76705, AT1G11990, AT1G73480, ICR1, PROPEP4, AT5G14360, AT3G07270, AT2G40250, AT2G28540, AT1G50120, PLDDELTA, AT3G02960, AT1G06265, AT3G06760, AT3G56200, ABCG21, AT1G76450, AGL92, ATL15, KUF1, DND1, VPS11, LCR83, AT4G39270, ADH1,
DCP5, EER4, GSTU26, AT1G14048, TPS10, GXMT1, AT5G41980, AT1G74910, AT5G04840, AT3G15770, AT2G07190, AT1G01260, THO1, GAE3, AT3G59650, RABA5a, AT1G75388, AT5G67488, CYP71B7, AT2G30350, AT3G51010, PEPR2, HAC2, RLK1, ABCC5,
AT2G40316, AT1G15400, AT1G52460, RLK, AT4G35025, AT1G44608, LCR22, AT3G50190, LDOX, AT5G49152, PSB28, AT2G41380, AT3G47940, AT5G05050, AT3G05905, AT1G36310, AT5G01712, AT4G27480, AT2G18600, AT4G34330, AT3G11590, MYB122, AT1G29660, AT2G03550, MAKR2,
AT2G15000, AT1G62010, AT3G51750, AT1G55690, AT3G51710, PGSIP4, AT2G34820, YUC9, AT5G55780, CLE44, AT1G51030, AT2G21188, AT5G05060, LSH5, SAL1, AT1G54790, RK3, PHOT1, TADA, AT1G04040, AT5G26770, UGT73C1, AT4G31020, AT5G16700, VDAC3,
BIP3, AT2G36053, AT1G07795, AT1G06440, EXO70H2, BZIP17, SBT3.12, EIF3C, AT3G23270, AT5G38500, SBH2, AT1G69800, HXK2, SR1, ARI14, AT2G15610, AT3G52920, AT1G52190, AT5G41100, ORA47, RSH2, LPR1, AT1G50660, LSU4, AT3G27180,
FKBP12, AT2G40050, SEC1B, AT5G65370, AT2G19220, EXPA7, AT2G39390, AT5G59940, MLO6, AT3G42860, ENP, AT4G24060, AT1G04490, NPGR2, AT1G63590, AT2G04480, AT1G56050, IQD12, AT4G38030, GH9A1, AT3G51057, AT5G04830, MIR775, AT3G18280, AT1G19400,
HB6, AT1G78460, AT1G17970, AT2G43500, AT1G74620, MYB26, AT2G19130, MEF7, ATH1, LCR46, AT5G44250, AT2G04090, AT5G49950, ELP, AT1G52680, AT3G49330, HSFB3, TRM82, AT1G10820, AT3G51700, WRKY12, BON3, CK1, AT3G56370, XIC,
SKS2, AAE3, SBTI1.1, NCED9, AT4G26483, AT5G46170, UKL2, EMB2758, AT5G15750, LBD24, AT4G23740, PGR7, AT4G34800, LCR76, AT2G25310, ELF4-L2, AT1G28030, AT5G53730, LBD14, AT1G52325, AT5G28052, AT1G49800, AT1G48660, AT4G07786, ASN2,
SOB3, AT4G22513, AT1G23810, AT1G52750, AT4G28300, AT5G07970, ROPGEF12, RFNR1, AT3G30460, BBX28, AT4G37235, AT3G05950, AT5G19490, AT1G77100, CIB22, AT4G39404, AT5G05657, TRM23, AT5G57060, AT5G41605, AT4G35240, AGO9, AT5G05945, NUDT20, TPS11,
TTL2, AT1G68500, NAT8, AT5G06050, AT1G01890, RPA1A, AT1G54500, AT5G53320, WSIP2, AT5G49138, AT3G04920, AT3G21680, AT1G80130, PLAT1, AT5G55140, AGD13, CYCA3;4, AT2G34050, AT1G56380, AT1G78265, PRR3, AT3G58060, AT1G52618, AT5G16920, AT5G65620,
AT3G43180, AT1G75880, TCP11, AT2G23120, AT1G02210, AT4G19760, AT1G75770, AT4G17930, MUM4, AT1G22190, BBX12, AT4G30990, AT4G37180, XTH8, CENP-C, AT4G39140, BEL1, AT5G54100, AT1G14686, AT1G04800, FAR1, AT5G39470, AT2G20280, MAMI, ABCI16,
AT5G51380, PFD1, UGT84B2, AT2G05220, AT5G07430, TL29, TPS8, AT4G29690, NAT12, BRL3, AT1G43020, TPS03, KNATM, AT1G50070, AT2G36110, AT5G01710, PGLCT, AT3G24535, AT2G46050, AT5G38905, EXPA16, UMAMIT34, AT4G13110, AT5G58390, DD18,
STP4, AT4G22190, LHT1, MIR390a, MHX, AT2G17845, AT2G42140, AT5G63080, AT2G41312, IQD26, AT3G61550, AT1G14550, AT1G23220, AT5G59410, AT1G68710, AT2G40560, MKK7, AT5G44990, AT1G15540, AT5G12043, ATP5, AT5G17010, AT3G58000, UMAMIT19, AT3G05410,
AT4G14900, NUA, CYP81D3, AT1G60590, RTNLB13, CSLB02, AT5G41460, AT1G71370, KCS19, ZIP8, FAR4, AT2G17340, AT3G46190, AT4G38040, AT3G51140, AT2G14510, AT4G02900, WRKY10, APC4, AT3G45638, G6PD6, AT4G32290, AT3G61240, AT5G44440, AT5G46310,
AT1G69080, AGL42, AT5G03090, AT1G52200, AT4G25600, AT3G17340, AT1G03220, BGLU27, CXIP2, AT2G42975, AT1G68920, ARAC5, NF-YB8, SCPL12, AT3G61898, AT4G11430, AT1G77460, cwINV6, AT2G16405, AT2G25220, CLT1, NDL1, AT3G30730, AT1G77220, AT3G13900,
AT4G36550, MOS14, AFP1, AT1G74990, AT1G02890, HYL1, AT4G32510, AT3G29760, AT5G28642, MLO2, GH9C2, UMAMIT20, AT4G22460, AT1G73340, SULTR2;1, NPU, CYCB1;3, MYB119, AT3G61545, AT1G76380, AT1G23350, AT5G39970, AT3G53400, AT1G75090, AT5G25000,
ELF9, AT2G16290, WNK7, AT3G62400, EXL4, AT2G35910, AT5G04760, AT5G02240, MYC2, AT5G37980, AT2G46420, AT2G19050, AT3G28850, AT3G22810, AT5G20640, SAUR24, SCRL7, AT4G20390, AT4G35380, AT2G42885, AT4G36420, MPK15, CYP71A25, GTG2, AT5G08570,
AT5G56670, AT2G44581, COR413-PM2, AT2G21820, EMB2296, AT2G39920, AT2G27270, AT3G60690, MIR405a, SHI, AT3G02750, 5PTASE11, MPK19, AT4G22290, AT2G28360, AT3G19235, AT1G65907, AT4G20470, AT4G15020, AT4G02420, AT3G26340, AT3G11680, AT4G21620, HDA7, AT5G43930,
AT1G22200, TOPP8, ATJ6, CYP705A20, AT2G31740, AT4G17790, AT2G20070, AT1G23074, PDE149, AT4G34420, GPDHp, AT2G25697, ACR3, MIR167b, SDG21, AT5G10800, AT3G60680, AT3G45540, AT4G37660, MGP1, AT3G16350, AT3G21710, AT3G27210, AT2G27390, ABCB6,
AT1G14470, AT1G37010, AT3G31430, AT1G26880, AT1G64800, AT5G56840, STOMAGEN, RMA1, CHX11, AT2G07240, AT1G79420, SNF7.1, OPT5, ATS2, TBL6, AT5G25970, RBL13, TPS04, AT4G17430, AT2G22720, FUT11, AT5G28262, AT3G01720, ACHT4, AT5G63085,
AT3G16180, STH, UBC13, AT3G45330, MPK1, PHYB, ATG12A, AT5G39990, AT3G50505, AT1G62190, AT5G04350, MIR397b, AT1G05090, GSR 1, MAPKKK19, EPS1, AT5G44690, AT4G22800, AT5G58370, AT3G22920, ROPGEF3, AT3G61160, VSR6, ddf2, AT5G22270,
LACS9, PCS1, GSL04, UNE4, AT3G10200, AT5G45790, ACLA-1, AT1G65560, AT1G26773, AT3G55720, AT5G57567, AT3G51150, AT5G39370, WRKY14, NF-YC8, AT1G55260, AT1G41875, AT5G16640, AT1G18740, AT5G42530, AT5G59360, AT5G28910, STP12, AT1G80690, TIF3H1,
GSL05, AT1G79260, AT2G37800, AT4G35710, AT5G57123, AT1G28570, GATA11, AT3G51642, AT3G21080, AT3G46570, ARFA1B, AT3G57420, AT3G28590, AT4G21895, GID1B, CYCA2;1, AT4G21745, AT5G45320, AT2G36430, AT2G43610, DRP5A, AT1G43770, AT3G62499, AT1G15030, AT1G70900,
CNGC18, CRK4, CLE43, SDE3, AT5G64670, AT2G36860, AT5G10770, RR2, AT1G67020, AT5G05890, AT1G11210, BRS1, AT4G35987, AT5G09880, NAPRT2, EMB2813, AT1G78860, AT3G27910, AT5G58510, AT5G42510, NAI2, AT1G02660, AT5G27690, AT1G14450, TAA1,
AT2G28426, AT3G47020, UGT84A2, AT3G10610, AT1G69580, BAK1, AT1G53542, AT4G33770, AT2G38800, CLT3, AT3G03870, AT2G22440, ABF1, AT1G02475, SULTR1;3, AT5G65320, AtMYB103, CYCD4;1, EOL1, AT3G04050, AT5G52420, MYB46, PPC4, UGT87A2, AT3G19850,
AT1G26510, AT3G58130, IDL1, AT5G47260, GlcNAc1pUT1, AFB2, AT1G56630, NEK3, AT4G26470, scpl22, LAC5, AT4G20460, ACAT2, CSI1, WSD1, AT3G24460, OEP37, AT2G38905, AT5G20950, AT2G13840, AT4G18570, TIP1, HIPP25, UPI, AT1G24250,
ANAC087, AT1G53163, WRKY3, LCR2, AT5G09780, PUB15, IAA29, ECT8, AT5G10890, VAB3, HVA22J, IBM1, AT3G26860, AT1G68568, FAF1, SNC1, TCP10, AT3G07900, ASE1, AT3G62820, AT4G29580, TPL, EMB2001, AT2G48060, HCC2,
CNGC7, AT4G37080, RGL2, AT4G28350, AT2G36500, AT3G10195, ACR5, AT5G03500, AT5G65925, AT4G26255, PIP5K1, AT1G12990, FMO1, AT3G53770, AN, AT5G40800, CRU2, CKB3, AT2G23118, IMP4, AT2G32140, TSC10A, AT2G16490, AT5G02860, AT1G25230,
AT2G23672, AT4G04880, AT1G07210, AT1G65484, AT4G27850, AT5G02140, IDD2, AT1G31750, FBH3, RABA6b, AT5G58340, YSL2, AT1G53039, PSKR2, AT2G05765, AT2G42040, UBP3, LpxD1, AT2G04115, MSL5, CUL4, AT1G55265, HB1, AT4G36980, MS2,
AT4G30750, AT5G25930, AT4G28410, ERD10, TPPB, AT3G54804, WRKY27, AT4G23050, AT1G52000, AT4G17280, AT3G05725, E2F1, AT3G06545, AT3G15200, NiaP, AT4G25830, MCM10, LOS4, CNBT1, AT2G35880, PDC3, AT1G69526, AT4G10910, AT5G48900, AT5G67455,
AT2G20420, LSU3, AT1G76640, GulLO7, LBD32, AT3G18330, MYB105, FLA13, ABP1, AT3G01850, TIC55-II, AT1G07970, AT1G53380, AT2G33680, AT2G42485, HB22, AT1G53541, AT3G07670, AT2G32450, AT3G20030, FLA12, HAT2, AT4G18630, CES, PH1,
AT3G53860, AT5G46595, AT5G12323, CIPK22, AT1G35461, AT1G20795, AT5G61370, AT3G59765, KCS20, AT2G28940, RSL4, AT4G04990, AT5G49760, ATK4, NAC015, AT2G33793, SDG40, AT1G22250, RLP47, AT3G46110, AT1G30760, SNRK2-8, AT1G73700, AT4G13992, INO,
AT1G11572, CXE16, AT2G47540, AT4G10720, AT2G39870, PAP3, AT1G17960, AT3G44370, AT4G01960, RHM1, AT4G29200, AT3G49460, AT4G02920, AT5G49370, DIR1, ABC4, AT1G72010, ERF71, AT3G28440, AT2G21860, SCL5, QWRF6, AT5G42320, PAP25, CSN5A,
CYP705A23, LCR, CIPK5, AT1G14040, TRXF1, NIK2, AT1G22910, GATL10, AT3G29970, RABC2A, CCR2, AT2G35130, STY8, PMR5, AT5G20736, scpl20, BTR1L, AT3G26240, EIF4G, AT3G13594, AT1G56700, AT1G03820, scpl44, GSTF4, AT5G37474,
AT5G60022, PAE2, AT4G16165, AT3G04130, AT1G55550, AT3G03828, AT3G15650, WDL1, PGSIP5, TPR16, AT4G17585, ZFN2, AT4G05632, LSH7, AGP24, AGP3, TLP18.3, APO3, TPS5, AT5G05230, LAF1, AT2G45910, AT1G54720, AT3G05170, NHX5,
CYP711A1, AT3G20800, AT4G29310, TOPP1, PBB1, AT5G20030, WCRKC1, DIC2, Fh5, GATA16, BBX15, AT4G30740, PLDEPSILON, AT3G48180, AT2G23100, AT2G41050, NAC082, AT3G22160, NS1, AT1G20735, AIB, AT2G18200, AT3G01760, AT3G58320, AT3G18500,
ARABIDILLO-2, SFH3, HSL1, IQD28, AT5G25960, LAZ5, AT5G46530, AT2G22941, ATGRIP, AT4G16560, ChlAKR, AT4G18823, AT2G31271, AT4G11770, AT1G50820, ST4A, AT3G59370, AT4G26460, AT1G02300, AT1G14960, AT3G28321, MYB24, AT3G47980, AT1G11185, LBD10,
SQP2, CDT1, TSF, AT5G52740, MMH-1, PDE334, MYR1, AT1G67870, AT4G38050, AT2G10450, AT3G53890, AT1G27710, AT2G45720, ABCI11, AT1G26180, CYP705A33, CAM8, AT4G19860, SAH7, SERK5, ERL1, AT2G46640, CAB3, AT5G15008, CPK20,
ADF3, AT1G67455, AT5G42504, AT5G27440, AT2G21990, AT1G72250, AT4G21216, UGT74F2, RAV2, MYB113, AT2G12905, UMAMIT31, ASP4, AT5G26970, AT1G14680, AT1G80550, AT3G17800, AT5G22960, VIK, ABS2, AT1G53600, AT3G08762, BMY3, NIT1, TPR2,
AT2G10440, FOLB3, ARFB1B, XYL4, AT5G22930, AT3G45093, AT5G42591, AT3G53930, bHLH071, AT5G35560, AT1G74320, AT5G54360, SMZ, AT5G53490, NDA2, AT3G23570, CYP82C3, AT2G47610, AT1G54120, TRFL4, MYB36, AT5G23640, AT3G29180, AT1G52450, AT1G77790,
PAP19, AT4G33440, AHP2, AT1G67800, UXS6, SBT5.4, RABA2c, AT2G27180, AT4G32030, AT5G04460, AT1G61350, NAC1, AT1G49750, LAC8, AT2G36780, AT4G31650, AT2G13430, AT1G53543, AO1, AT2G01540, HWS, AT3G22260, PUM23, GUT2, AT3G61660,
AT5G46680, AT1G34110, DAU1, AT1G36925, AT5G16090, AT4G25020, TTG2, CLE2, AT1G36970, RUP2, AT1G69710, AT4G30662, APK2A, MIR319a, AT3G59710, AT4G30770, GDI1, EMB1030, AT4G27652, PDF1.4, AT2G34110, PDH-E1 BETA, AT1G50750, AT5G56560, VHA-A3,
Mfl1, AT1G49460, OVA6, AT1G44542, IAA8, AT3G56480, CCR1, WAK5, AT2G32240, TDT, AT5G16870, APR1, AT2G16460, AT5G16200, AT2G35290, AT5G61140, DPA4, AT1G35400, AT2G35170, AT1G04390, ABCG37, AT4G12820, HAP6, SHV2, AT3G22730,
AT2G17600, MMZ2, AT3G29636, NRPA2, SRF6, SSI2, AT2G31710, AT5G23520, OCT2, RRF, MYB111, AT5G05710, AT1G69790, AT5G58790, JAL34, ROXY1, AT3G52561, WRKY49, AT5G32440, DFL1, BBX14, NPQ1, AT1G51330, NLP7, AT5G46780,
AT5G54760, AT5G46610, emb2184, AT1G65481, UMAMIT30, DAZ1, AT1G74490, BGAL16, PIS1, RTFL7, CRK14, AT5G56980, AT3G53235, SAG20, GAUT2, AT1G70960, AT3G51050, AT2G14520, AT3G28925, AT3G45190, AT2G36330, CLE8, AT1G55205, AT1G10090, GRF8,
TUB6, AT2G37362, AT1G08035, ARPC1A, AT4G32950, SWN, MYB115, AT3G30845, OZF2, KAI2, AT5G62610, AT2G31540, SPO11-2, AT4G14368, AT4G30020, OBP3, AT2G36885, REM1, AT2G41060, SUC2, AT4G15010, AT2G46600, AT1G76065, CSLC12, PSBR,
AT4G34480, AT4G39630, AT1G10990, AT5G11310, AT4G39040, AT5G24680, AT1G35190, HVA22F, OLI2, AT1G74830, AT2G18210, AT3G19020, AT5G17570, STP7, AT5G14350, STK, AT1G26799, AT5G07152, PEN3, CTR1, AT5G02090, AT5G43710, EIF3A, AT5G46325, AT3G15605,
AT5G41810, AT1G04985, RHA2B, AT4G00700, AT5G51650, AT5G35732, AT2G36210, AT5G02180, UBC37, AT1G09245, AT1G18390, AT1G32970, AT3G59415, HIK, A/N-InvF, AT2G34000, AT4G36988, AT3G56260, AT1G67792, IRX9-L, AT4G14020, AT1G60900, ECA2, AT2G33847, AT3G44713,
AT2G41810, AT2G05970, AT5G65590, AT1G23710, ACT12, AT1G27008, RTFL16, CAM3, AT1G30070, SUN2, AT5G40570, AT2G19893, AT2G38240, GL22, AT3G23200, AT2G22905, LTO1, AT1G57540, AT2G30700, AT4G16180, AT5G64816, AT2G37100, SEP1, AT5G41780, WRKY11,
AT5G48290, AT2G15950, AT5G27340, AT1G11620, AT1G16860, GLP5, AT2G32500, AT2G10602, AT2G16510, AT1G55915, ERD3, ASL9, AT2G32795, AKN2, AT5G24165, AT5G21100, AT1G63060, SWAP70, AT1G07480, MKS1, AT2G45460, WRKY30, AT2G41200, AT1G78560, AGD9,
PIP1C, AT5G11475, MAN1, AT4G02325, AT2G33360, AT3G20890, TLP11, scpl33, AT1G61180, SYP123, AT1G18460, LHCB2.3, AT1G24485, CYP706A7, BAM1, AT1G67025, AT5G02890, LOX4, AT1G08760, ALB3, AT3G16120, AT1G49840, AT4G25030, AT5G27330, AT1G21680
